Organism: Drosophila melanogaster
Source: FlyEnrichr library GO Biological Process 2018
Set type: genes annotated to a Gene Ontology biological process

Genes (69):
Aptx, BCAS2, beag, Bx42, c12, caz, Cbp80, CG10333, CG10466, CG10907, CG13625, CG14230, CG1622, CG17187, CG17764, CG17768, CG2021, CG2063, CG4119, CG42724, CG44249, CG4887, CG5986, CG7747, CG8833,
CG9344, CG9667, cpo, crn, ecd, fand, Hel25E, Imp, l(1)10Bb, ldbr, lost, LSm1, LSm3, LSm7, mago, mdlc, Mfap1, Moca-cyp, ncm, nito, pAbp, Prp18, Prp19, Prp3, Prp39,
Prp8, Rnp4F, Rox8, Smn, snf, spen, Spx, sqd, Srrm234, Tango4, tbrd-1, tra, trv, tsu, U2A, U4-U6-60K, ubl, Usp39, ymp

Set: CG3436
